# phosphatidylserine floppase activity

Organism: Canis lupus familiaris
Source: Gene Ontology annotations
Aspect: molecular function
Evidence codes: IBA biological aspect of ancestor; IEA electronic annotation

Catalysis of the movement of phosphatidylserine from the cytosolic to the exoplasmic leaflet of a membrane, using energy from the hydrolysis of ATP.

Genes annotated directly (2):
- ABCA1 (ATP binding cassette subfamily A member 1): enables, IBA; IEA
- ABCA7 (ATP binding cassette subfamily A member 7): enables, IBA; IEA

Identifier: GO:0090556
Synonyms: phosphatidylserine floppase activity (cytosolic to exoplasmic leaflet)
Parent terms: is a floppase activity
